# peptidyl-tRNA hydrolase activity

Organism: Homo sapiens
Source: Gene Ontology annotations
Aspect: molecular function
Evidence codes: IBA biological aspect of ancestor; IDA direct assay; IEA electronic annotation; IMP mutant phenotype; TAS traceable author statement

Catalysis of the reaction: an N-acyl-L-alpha-aminoacyl-tRNA + H2O = an N-acyl-L-amino acid + a tRNA + H+.

Genes annotated directly (6):
- ETF1 (eukaryotic translation termination factor 1): enables, IDA PMID:16777602
- MRPL58 (mitochondrial ribosomal protein L58): enables, IDA PMID:20186120; TAS; IEA; IBA
- MTRFR (mitochondrial translation release factor in rescue): enables, TAS
- PTRH1 (peptidyl-tRNA hydrolase 1 homolog): enables, IDA (has input Peptidyl-tRNA; has output protein) PMID:30244831; IEA; IBA
- PTRH2 (peptidyl-tRNA hydrolase 2): enables, IMP PMID:14660562; IEA; IBA
- PTRHD1 (peptidyl-tRNA hydrolase domain containing 1): enables, IEA

Identifier: GO:0004045
Synonyms: aminoacyl-tRNA hydrolase reaction
Parent terms: is a carboxylic ester hydrolase activity; is a catalytic activity, acting on a tRNA
